microRNA set: GO0001085 rna polymerase ii transcription factor binding
Species: Homo sapiens
Database: miEAA, miRWalk GO mature

microRNAs (90):
hsa-let-7a-5p, hsa-let-7b-5p, hsa-let-7c-5p, hsa-let-7e-5p, hsa-miR-1-3p, hsa-miR-100-5p, hsa-miR-103a-3p, hsa-miR-106b-5p, hsa-miR-107, hsa-miR-10b-5p, hsa-miR-122-5p, hsa-miR-124-3p, hsa-miR-125a-5p, hsa-miR-125b-2-3p, hsa-miR-125b-5p, hsa-miR-128-3p, hsa-miR-1285-3p, hsa-miR-1301-3p, hsa-miR-130a-3p, hsa-miR-132-3p, hsa-miR-135b-5p, hsa-miR-136-5p, hsa-miR-137-3p, hsa-miR-139-3p, hsa-miR-145-5p,
hsa-miR-146a-5p, hsa-miR-148b-3p, hsa-miR-149-5p, hsa-miR-150-5p, hsa-miR-151a-5p, hsa-miR-155-5p, hsa-miR-15a-5p, hsa-miR-16-5p, hsa-miR-181a-5p, hsa-miR-185-5p, hsa-miR-186-5p, hsa-miR-192-5p, hsa-miR-193b-3p, hsa-miR-196a-5p, hsa-miR-21-5p, hsa-miR-214-3p, hsa-miR-215-5p, hsa-miR-221-3p, hsa-miR-222-3p, hsa-miR-23b-3p, hsa-miR-23b-5p, hsa-miR-25-3p, hsa-miR-26a-5p, hsa-miR-27a-3p, hsa-miR-296-3p,
hsa-miR-30a-3p, hsa-miR-30a-5p, hsa-miR-30b-5p, hsa-miR-30c-5p, hsa-miR-30d-5p, hsa-miR-320a-3p, hsa-miR-324-3p, hsa-miR-324-5p, hsa-miR-328-3p, hsa-miR-331-3p, hsa-miR-335-5p, hsa-miR-340-5p, hsa-miR-34a-5p, hsa-miR-365a-3p, hsa-miR-375-3p, hsa-miR-380-5p, hsa-miR-423-3p, hsa-miR-424-5p, hsa-miR-425-5p, hsa-miR-454-3p, hsa-miR-485-5p, hsa-miR-488-5p, hsa-miR-500a-5p, hsa-miR-504-5p, hsa-miR-505-3p,
hsa-miR-548a-3p, hsa-miR-559, hsa-miR-569, hsa-miR-590-3p, hsa-miR-605-5p, hsa-miR-608, hsa-miR-612, hsa-miR-615-3p, hsa-miR-661, hsa-miR-769-5p, hsa-miR-877-3p, hsa-miR-9-5p, hsa-miR-92a-3p, hsa-miR-93-3p, hsa-miR-935
